Attention Deficit and Disruptive Behavior Disorders
Danio rerio, Alliance of Genome Resources disease annotations

Includes two similar disorders: oppositional defiant disorder and CONDUCT DISORDERS. Symptoms occurring in children with these disorders include: defiance of authority figures, angry outbursts, and other antisocial behaviors.

Identifier: DOID:9009161
Synonyms: Disruptive Behavior Disorder
Parent terms: is a specific developmental disorder; is a Neurodevelopmental Disorders
Child terms with annotated genes: attention deficit hyperactivity disorder (85); conduct disorder (6); Epilepsy, X-linked, with or without impaired intellectual development and dysmorphic features (1)
Evidence codes: IEA electronic annotation

Associated genes (1):
- ar (androgen receptor): implicated via orthology, IEA based on AR (Hsa)

Further genes annotated to more specific terms (85):
- gnb5b (G protein subunit beta 5b)
- cdk5r1a (cyclin dependent kinase 5, regulatory subunit 1a (p35))
- mef2ab (myocyte enhancer factor 2ab)
- mef2cb (myocyte enhancer factor 2cb)
- acp1 (acid phosphatase 1)
- ntrk2a (neurotrophic tyrosine kinase, receptor, type 2a)
- chrnb2 (cholinergic receptor, nicotinic, beta 2)
- thrb (thyroid hormone receptor beta)
- adgrl4 (adhesion G protein-coupled receptor L4)
- grin2ba (glutamate ionotropic receptor NMDA type subunit 2B a)
- per1b (period circadian clock 1b)
- grm8b (glutamate metabotropic receptor 8b)
- vegfab (vascular endothelial growth factor Ab)
- baiap2a (BAR/IMD domain containing adaptor protein 2a)
- lgals3b (galectin 3b)
- mef2aa (myocyte enhancer factor 2aa)
- snap25a (synaptosome associated protein 25a)
- dock3 (dedicator of cytokinesis 3)
- drd4-rs (dopamine receptor D4 related sequence)
- mef2ca (myocyte enhancer factor 2ca)
- adra2a (adrenoceptor alpha 2A)
- vps4a (vacuolar protein sorting 4 homolog A)
- dcdc2b (doublecortin domain containing 2B)
- adgrl1a (adhesion G protein-coupled receptor L1a)
- mmp9 (matrix metallopeptidase 9)
- fbxo25 (F-box protein 25)
- grm8a (glutamate metabotropic receptor 8a)
- csnk1db (casein kinase 1, delta b)
- cdh2 (cadherin 2, type 1, N-cadherin (neuronal))
- bdnf (brain derived neurotrophic factor)
- drd5a (dopamine receptor D5a)
- comtb (catechol-O-methyltransferase b)
- mid1ip1l (MID1 interacting protein 1, like)
- slc6a2 (solute carrier family 6 member 2)
- dbh (dopamine beta-hydroxylase (dopamine beta-monooxygenase))
- syn1 (synapsin I)
- bace1 (beta-secretase 1)
- foxp2 (forkhead box P2)
- nf1b (neurofibromin 1b)
- brinp1 (BMP/retinoic acid inducible neural specific 1)
- tacr1a (tachykinin receptor 1a)
- nf1a (neurofibromin 1a)
- vegfaa (vascular endothelial growth factor Aa)
- tph2 (tryptophan hydroxylase 2 (tryptophan 5-monooxygenase))
- slc6a4b (solute carrier family 6 member 4b)
- thrsp (thyroid hormone responsive)
- appa (amyloid beta precursor protein a)
- dre-mir-96 (microRNA 96)
- adgre5b.3 (adhesion G protein-coupled receptor E5b, duplicate 3)
- slc6a3 (solute carrier family 6 member 3)
- drd4a (dopamine receptor D4a)
- baiap2b (BAR/IMD domain containing adaptor protein 2b)
- grin3a (glutamate ionotropic receptor NMDA type subunit 3A)
- mef2d (myocyte enhancer factor 2d)
- snap25b (synaptosome associated protein 25b)
- tph1a (tryptophan hydroxylase 1 (tryptophan 5-monooxygenase) a)
- adgrl2b.1 (adhesion G protein-coupled receptor L2b, tandem duplicate 1)
- gnb5a (G protein subunit beta 5a)
- cry1b (cryptochrome circadian regulator 1b)
- per1a (period circadian clock 1a)
- appb (amyloid beta precursor protein b)
- usta (uronyl 2-sulfotransferase a)
- fbxo32 (F-box protein 32)
- vps4b (vacuolar protein sorting 4 homolog B)
- tph1b (tryptophan hydroxylase 1b)
- nr3c1 (nuclear receptor subfamily 3, group C, member 1 (glucocorticoid receptor))
- slc6a4a (solute carrier family 6 member 4a)
- zmp:0000000625 (zmp:0000000625)
- cry1a (cryptochrome circadian regulator 1a)
- drd4b (dopamine receptor D4b)
- adgrl3.1 (adhesion G protein-coupled receptor L3.1)
- csnk1da (casein kinase 1, delta a)
- caly (calcyon neuron specific vesicular protein)
- comta (catechol-O-methyltransferase a)
- lgals3a (galectin 3a)
- tacr1b (tachykinin receptor 1b)
- grin2bb (glutamate ionotropic receptor NMDA type subunit 2B b)
- hmgcrb (3-hydroxy-3-methylglutaryl-CoA reductase b)
- htr1b (5-hydroxytryptamine receptor 1B)
- hmgcra (3-hydroxy-3-methylglutaryl-CoA reductase a)
- git1 (GIT ArfGAP 1)
- mef2b (myocyte enhancer factor 2b)
- cdk5r1b (cyclin dependent kinase 5, regulatory subunit 1b (p35))
- adgrl2a (adhesion G protein-coupled receptor L2a)
- mthfr (methylenetetrahydrofolate reductase (NAD(P)H))
